cataract 16 multiple types
Homo sapiens, GenCC gene-disease validity submissions

Identifier: MONDO:0013411

Genes (1):
- CRYAB (crystallin alpha B): strong (autosomal recessive, Labcorp Genetics (formerly Invitae)) PMID:19597569 PMID:21087083; strong (autosomal dominant, Labcorp Genetics (formerly Invitae)) PMID:19597569 PMID:21087083; limited (autosomal recessive, G2P) PMID:19461931 PMID:26402864
